Relations of Homo sapiens SLC36A2 in curated interaction databases, through Pathway Commons

SLC36A2 interacts with PCNA (IntAct) [PMID 26030842].